Set: NB5
Species: Homo sapiens
Database: Harmonizome dataset COSMIC Cell Line Gene Mutation Profiles
Description: Human neuroblastoma tumor cell line. (BRENDA Tissue and Enzyme Source Ontology, BTO_0005072)
Set type: cell line
Association: gene-cell line associations by mutation of gene in cell line
Measurement: gene mutation by data aggregation

Genes (549):
A1CF, ABAT, ABCA10, ABCA7, ABCF2, ACACB, ACAP3, ACCS, ACO2, ACSM2A, ADAM22, ADCY3, ADCYAP1R1, ADGRF3, ADGRL3, ADGRV1, AEBP2, AFAP1L1, AFF3, AGXT, AHNAK, AHNAK2, AHSP, AKAP13, ALAS1,
ALS2, ANK3, ANKRD36, ANKRD36C, ANKS6, ANXA10, APOH, APPL1, ARHGAP31, ARHGEF5, ARHGEF6, ARID3B, ATAD5, ATP11B, ATP1B1, ATP7B, ATXN1, B4GALT7, BACE1, BAZ1A, BGN, BLMH, BRINP2, BTBD6, CABS1,
CACNA1H, CACNA2D2, CACNA2D3, CAMK1G, CAPN7, CASKIN1, CAST, CATSPERD, CCDC142, CCDC25, CCDC27, CCDC3, CCDC57, CCDC88A, CD101, CDAN1, CDC14B, CDC27, CDH13, CDH16, CDH23, CDH5, CDH9, CDK9, CEL,
CELF2, CEP89, CETP, CFAP100, CFAP36, CFAP74, CHD4, CHI3L1, CHKB, CHL1, CHPF2, CIDEA, CLCNKB, CLEC18B, CLEC2L, CLEC4E, CLN3, CLTC, CNGB1, CNPY4, CNTN5, CNTRL, COL18A1, COL1A2, COL2A1,
COL4A6, COL6A3, COPG1, COQ8A, CPAMD8, CPD, CPS1, CPXM2, CROCC, CSDE1, CSH1, CSMD2, CTNNA3, CTRC, CUTA, CUX2, CYP2A7, CYP4F11, CYP4V2, CYP7A1, DAB2IP, DCDC2, DCHS1, DCHS2, DDX41,
DENND4A, DENND4C, DIO3, DMRT2, DMXL2, DNAH14, DNAH3, DNAH6, DNAH7, DNAL4, DOP1A, DOP1B, DPP7, DSP, DYSF, EEF1D, EGFLAM, EIF2B1, EIF3K, ELAPOR2, ENOSF1, ENTREP3, EP400P1, EPB41L4A, EPHB6,
ERN2, ESCO2, ESYT3, ETV5, EXOC6B, F13B, FAM110B, FAM161B, FAM182A, FAM187A, FAM90A1, FAM90A20, FANCC, FBXO10, FGD4, FGD5, FKBP15, FKTN, FMNL2, FMR1, FOLR3, FOXS1, FREM3, FRG2, FRG2B,
FRG2C, FRMPD3, FUT7, FZR1, GABRG2, GDA, GDPD2, GEM, GEMIN5, GGT1, GIPC1, GLRA2, GOLGA1, GOLGA4, GOLGA6A, GOSR2, GPCPD1, GPR158, GRID2, GRIN2A, GRIN2D, GRIP1, HDDC2, HEATR4, HHAT,
HINFP, HNRNPK, IARS1, IFNA16, IFNA17, IFT140, IGSF1, IKBIP, IKBKB, IL17RA, IL22RA2, IL6, INTS14, INTS6L, ISG20L2, ITGB1, ITGB7, ITPR1, IYD, IZUMO3, KCNC2, KCNMA1, KIAA0408, KIAA1671, KIAA1755,
KIF20B, KIF3B, KIF4A, KIF5C, KIFBP, KIR3DL3, KLF11, KLF17, KLHL2, KMT2C, KNDC1, KRT27, KRT74, KRTAP10-12, KRTAP21-2, KRTAP4-4, KRTAP4-7, KRTAP4-9, KRTAP9-1, KTN1, LAX1, LILRA4, LRP5L, LRRC20, LRRC32,
LRRC37A3, LRRC41, LRRFIP1, MAGEA5P, MAGED1, MAK, MAN2B1, MAP2, MAP2K3, MAP3K15, MAP4K4, MARCHF10, MAST4, MBD1, MCM10, MDGA1, MEP1A, METTL4, MFGE8, MGA, MGAM, MKI67, MKRN1, MORF4L2, MOS,
MPHOSPH8, MPO, MRPL4, MSRA, MST1R, MTCL2, MUC16, MUC19, MUC21, MUC4, MUC6, MYH1, MYH8, MYLK, MYLK3, MYO1B, MYO1E, MYOM1, NACA, NDST1, NDUFB6, NDUFB8, NEB, NEBL, NEU4,
NEXN, NF1, NLRC4, NLRP10, NLRP5, NLRP8, NMUR1, NOL8, NOS1AP, NPAT, NR2F1, NR3C2, NR5A1, NRCAM, NSD1, NSMCE2, NT5C2, NUDT7, NUP210L, NUTM2F, NYAP2, OBSL1, OCLN, OMA1, OPRPN,
OR10G4, OR2A14, OR2AP1, OR2M5, OR2T5, OR4A47, OR4X2, OR51F1, OR51T1, OR52E4, OR56A3, OR9K2, OTOG, OTOGL, P2RY2, PACC1, PARP12, PCDH18, PCDHA10, PCDHA11, PCDHA2, PCDHGA12, PCDHGB3, PCNX3, PCSK5,
PDE8B, PDZRN3, PF4, PGR, PIBF1, PIGT, PIK3R1, PLA2R1, PLCB2, PLCB4, PLCD3, PLCXD2, PLEKHB2, PMPCA, PMS1, PNLIPRP3, POC1A, POFUT1, POGZ, POLD1, POT1, POU4F2, PPFIA4, PPHLN1, PRC1,
PRICKLE2, PRKAR1B, PRKCQ, PRPF40B, PRR9, PRSS38, PRUNE2, PSG3, PSKH2, PSMD1, PTPN20CP, PTPN6, PTPRG, PTPRJ, PUM2, PXDNL, QRSL1, RAB11FIP5, RABL6, RAI2, RANBP1, RARRES2, RASD1, RAVER1, RBCK1,
RBM19, RBM4, RBM6, RELCH, RGS18, RHOF, RIOK1, RNASEH1, RNF139, RPS6KA1, RRH, RTF1, SAC3D1, SALL4, SAMD11, SAMHD1, SAMM50, SASH1, SBF2, SCN5A, SCN7A, SCNN1A, SEC24C, SEC31A, SERTAD1,
SETD1B, SETD2, SF3B2, SFPQ, SGSM3, SHANK3, SHCBP1L, SHOX2, SIGLEC1, SIK3, SLC12A1, SLC24A5, SLC26A7, SLC4A10, SLC4A11, SLC4A1AP, SLC50A1, SLC6A14, SLC6A8, SLC9A6, SLFN12L, SMARCA2, SMARCC2, SMPD1, SPAG5,
SPEF2, SPHK2, SPTA1, ST18, STAB1, STOML2, STOX1, STXBP5, SUSD4, SUZ12P1, SYAP1, SYNM, TAB2, TAB3, TACC3, TAF1, TBC1D8B, TBXAS1, TCEAL5, TCP1, TEK, TENM2, TEX15, TGM1, TGS1,
THUMPD2, TICAM1, TKFC, TLN2, TMC1, TMEM116, TMEM132B, TNIP2, TNIP3, TNKS2, TNPO3, TNXB, TOGARAM1, TOX4, TP53, TP53BP1, TPD52L1, TRAFD1, TRIM3, TRIM40, TRIP10, TRIP4, TRMT9B, TRPM2, TRPM8,
TTC21B, TTC3, TTK, TTN, TUBA1B, TUBB7P, UBTF, UGGT2, USP11, USP32, USP4, USP9X, UTP14C, VPS39, VSIG10, VSIG8, VWA3A, WDR88, WDR90, WFIKKN2, WIF1, WNK3, YEATS2, YIPF2, ZBTB47,
ZCCHC8, ZDHHC8, ZFHX2, ZFP36, ZG16B, ZGPAT, ZNF217, ZNF257, ZNF267, ZNF268, ZNF275, ZNF415, ZNF483, ZNF550, ZNF610, ZNF628, ZNF688, ZNF717, ZNF76, ZNF787, ZNF812P, ZNF84, ZSCAN20, ZSCAN5C
